GO term: glycine cleavage complex
Species: Mus musculus
Database: Gene Ontology annotations
Description: A protein complex that catalyzes the reversible oxidation of glycine. In E. coli, it has four components: dihydrolipoamide dehydrogenase, glycine dehydrogenase (decarboxylating), lipoyl-GcvH-protein and aminomethyltransferase, also known as L, P, H, and T.
Identifier: GO:0005960
Synonyms: glycine cleavage system; glycine decarboxylase complex; glycine dehydrogenase (decarboxylating) complex; glycine synthase complex
Parent terms: is a oxidoreductase complex; is a transferase complex
Aspect: cellular component
Evidence codes: IBA biological aspect of ancestor; IEA electronic annotation; ISO sequence orthology

Genes annotated directly (3):
- Gcsh (glycine cleavage system protein H (aminomethyl carrier)): part of, IEA; IBA
- Gldc (glycine decarboxylase): part of, ISO; IEA
- Amt (aminomethyltransferase): part of, IEA
